Organism: Homo sapiens
Source: DoRothEA, low-confidence levels D and E
Confidence scale: A (highest, curated) to E (lowest, predicted from motifs or co-expression)

Confidence E, positive mode of regulation (295):
ZBTB3 NOL9 TPR TCIM YRDC HECTD1 ZNF574 ZNF813 PPARA ZNF587B MAD2L1BP UTP23 EIF4EBP2 COA7 RNF41 EID2 BAHD1 UTP3 NOP9 URB2 SETD1B PPP1R8 DNTTIP2 GCC1 RIPK1
DNAJC14 PDE12 ZBTB24 EAF1 VPS26C FUT4 ATMIN TOR4A TBC1D16 ZNF740 ZFP3 KTI12 RPL7L1 RGP1 CSTF2T KBTBD6 CYB561D1 MED18 GPR75 KLF13 ZNF324 ZNF281 RALGAPB CNOT11 TSTD2
ZNF416 MFNG MRPL35 CBLL1 TRMT5 IFT70B FBXL18 TGM4 SPRING1 DBR1 NAIF1 SRSF8 LCMT2 KBTBD8 SGPP2 KLHL11 MT-ND6 ZSCAN29 YTHDF1 YY1 HIC2 ZNF551 UBIAD1 SMCR8 TSN
ZNFX1 CERK MTF1 DOLK TEX261 RPP21 SNIP1 SMG8 C6orf120 PLAGL2 RBM12 ZNF689 ZCCHC3 CBX6 ZNF48 EXTL3 HCFC1 POGK RPUSD2 ZNF317 CSTF1 KBTBD4 YTHDF2 FBXO9 RTL6
WDR81 FASTKD3 NUDT16 FAM168B STK35 MTOR USP34 SOCS7 LARP1 CHPF2 FEN1 ZBTB6 VPS13D TIRAP RANBP6 TMPPE SDAD1 LUZP1 ZSCAN12 SLC25A44 MOCS3 GIMAP7 PRKAR2A POLR2D HUWE1
TRMT10C ZSCAN25 RBM15B RNF139 VANGL1 USP22 MAVS CTR9 LRATD2 TWNK BLTP2 DDX20 DGCR8 ELK1 MT-ND5 MON1B MRPS17 LIN37 CLP1 NRAS EIF1AD POLR1F KLHL36 RNASEH1 ZKSCAN8
EIF3A PRMT6 ZNF746 TMEM86A USF3 TRMT6 COMMD1 EIF5 VPS18 ARHGAP35 AMER1 RIOX1 ZIK1 RRP1B ZNF699 MPHOSPH10 ANKRD37 PPP1R3D C6orf47 ZNF629 MYD88 INTS5 EXOC8 TUBB1 MARS2
M6PR TP53RK SEPHS2 WDR82 ZKSCAN4 DCAF7 ZNF687 TSPYL5 HES1 E2F6 POLR2B TBC1D14 FASTKD5 EPHB4 SCO1 ABT1 GTF3C4 HERC2 ZNF646 KMT2D ZC3HAV1 TRIM35 KIAA0232 HIF1AN NCBP2
G3BP1 CUL4A ZNF79 CDC42BPB MAFB ATXN1L TRIM26 RNF6 MAP10 ZNF200 PPP1R16B FAF2 CPT2 NCR3LG1 UBN1 TBCC ZNF778 ZNF155 TYW2 OPA3 CENPBD1P ATXN7L3B SF3B4 TOR2A TBC1D7
SON ATG9A ICE1 GIGYF2 SLC2A3 GSPT2 ACTRT3 PROSER1 DDX28 SAR1B ZC3H7B HPS6 ZSWIM1 CHAMP1 MASP2 DYNC1LI2 PLPP6 BAG5 RTL10 MED1 UNC119B PRRC2B CCDC117 TSSK4 NCOA5
BRPF1 H6PD NPLOC4 MRPS23 ATXN7L3 EP300 NIP7 FBXW2 NANP TGFBRAP1 MRM2 AAR2 TFIP11 ZNF134 TRIP12 MTCP1 ZSCAN32 SUPT16H UNC50 BCDIN3D ZKSCAN2 ZNF106 CTDSP2 POLE3 ZNF398
ITPRIPL2 KLHDC10 VAPB CCNJ PRDM11 GIMAP6 NSD1 ZNF275 POMK TADA2B LLPH CHD8 POLR1B ZNF669 MIEF1 NOL11 ZNF2 PRPF38B STARD7 ZNF518B

Transcription factor: ZBTB39 (zinc finger and BTB domain containing 39)
